Organism: Xenopus tropicalis
Source: Alliance of Genome Resources disease annotations
Evidence codes: IEA electronic annotation

Associated genes (1):
- rpl35a (ribosomal protein L35a): implicated via orthology, IEA based on RPL35A (Hsa)

Disease: Diamond-Blackfan anemia 5
A Diamond-Blackfan anemia that has material basis in heterozygous mutation in the RPL35A gene on chromosome 3q29.
Identifier: DOID:0111883
Synonyms: DBA5; RPL35A-RELATED CONDITION; RPL35A-related Diamond-Blackfan anemia
Parent terms: is a autosomal dominant disease; is a Diamond-Blackfan anemia
